# Pigmented paravenous retinochoroidal atrophy

Organism: Homo sapiens
Source: Orphanet rare diseases and associated genes

Pigmented paravenous retinochoroidal atrophy (PPRCA) is a rare, commonly bilateral and symmetric retinal disease characterized by non-progressive or slowly progressive chorioretinal atrophy, peripapillary pigmentary changes and accumulation of ''bone-corpuscle'' pigmentation along the retinal veins and which is usually asymptomatic or can present with mild blurred vision.

Associated genes (1):
- CRB1 (crumbs cell polarity complex component 1): disease-causing germline mutation(s), PMID:15623792

Identifier: ORPHA:251295
Parent terms: is a Rare genetic isolated non-progressive predominantly chorioretinal disorder; is a Rare isolated non-progressive predominantly chorioretinal disorder
